Organism: Homo sapiens
Source: GTRD 20.06 (part 2 of 3)
Method: at least one ChIP-seq meta-cluster of the factor in the promoter, -1000 to +100 bp from the transcription start site

Bound genes, continued:
GRAMD2B, ENSG00000227038, PER1, ENSG00000225813, MRM1, MYADM, DNAAF9, PRCD, SEPTIN7P2, CFAP65-AS1, ANKRD42-DT, SLC1A5, DHX33, FNDC3B, SLC6A15, CTSA, ENSG00000230555, TBC1D16, TGM2, SYN3, MAP1S, SDAD1P1, HSDL2, PUM2, CHKB-CPT1B,
OAS3, ING1, VAMP3, SLBP, SLC25A24, RNVU1-28, RAB11B, MINDY3, DHX37, SRGAP2, SEPTIN10, LOC105372705, ENSG00000261514, ELOA-AS1, METTL2A, LINC02323, RPL35AP17, CCDC69, ABCA17P, RDM1P5, ENSG00000230216, AC010761.5, N4BP2L1, ENSG00000264057, LRP3,
AC027601.3, ENSG00000174840, PNMT, GAA, LSM5, MCM10, CDC42SE1, DENR, ZNF787, ALDOC, FKBP4, CLPX, ZCCHC17, MED22, FASTKD5, STMN3, CYBA, MAP2K4, BRCA1, KLHL20, ENSG00000267084, PDXP-DT, MIR5093, VAMP4, ENTPD3-AS1,
GGT1, ASCC2, ENSG00000267334, FCHSD2, ITSN1, MPPE1, LGMN, RPS6KA5, C15orf61, TNS1, PSMA3-AS1, MAPK13, DIP2C-AS1, CNIH2, BTBD10, HNRNPUL1, AC010913.1, ERGIC3, CYREN, ENSG00000232504, PHF11, CLASP1, ENSG00000250387, BLVRB, GLCCI1,
SLC19A1, NEURL3, PLEKHG6, GUCD1, WDR74, UCKL1, OFD1, GLG1, AL023806.1, MAPKAPK5-AS1, PTBP3, ABCC10, PLEKHM1, GLIS2-AS1, CABIN1, MRPS31, SLC9B1, FAM149B1, RESP18, ENSG00000273432, MAML1, GORAB, ANKRD12, AC121761.2, ENSG00000203761,
ASL, ENSG00000225880, ENSG00000259641, WASF2, SRP68, KBTBD3, ENSG00000257327, ATAD3A, ENSG00000257878, MIDN, ZNHIT3, OSGEPL1, CCDC9, BLTP3B-DT, RNVU1-6, CFAP54, DUSP1, ENSG00000262445, CFAP20, PHF23, RN7SL736P, ANGPTL1, ENSG00000274605, SNORD27, CANX,
PLEKHA3, KANSL3, GFM1, FTH1, ZNF432, CUX1, ENSG00000224579, TNFRSF21, WASHC2FP, DHX8, ZIM2-AS1, ENSG00000260565, MRPL3, KANSL1L, RAB4B, CA5A, CABLES2, RPH3A, ENSG00000237436, ZBTB5, ENSG00000272645, RAP1GAP, DONSON, VRK3, CRTC3-AS1,
LOC102724220, TCFL5, AC087289.2, AL513165.1, SUGT1, FST, GMEB2, SOCS7, GPS1, TRIR, SEC14L5, TMED3, COQ8A, REXO1, LINC01003, FBN3, ENSG00000279613, PPP1R15A, PPIL4, MEAF6, SEC23IP, MAP1LC3B, ITGA9-AS1, ENSG00000219993, ASGR1,
AL121761.1, FAM107B, SUCLG2-DT, PFN1, XBP1, GPR158, ENSG00000258653, NCEH1, Z97192.1, PSORS1C1, SLC22A31, HAVCR1, MIR153-1, ENSG00000267120, ENSG00000239828, CLNS1A, DDX1, COSMOC, EEF1A1, CNTN2, CBX1, ENSG00000255045, TMEM14A, SUPT3H, ENSG00000273106,
F5, DYNC2H1, COPS7B, MT1G, PES1, GARS1, EIF2B1, MC5R, NR1H2, HELQ, ANXA2R, LHX6, PLEKHA1, LOC101928450, B9D1, REEP4, AC026202.3, BLCAP, TASOR, FCGRT, RBAK-RBAKDN, RNF6, PSMD12, SFPQ, CEMP1,
CHD8, HACD2, MORN5, CCDC167, ENSG00000244513, ZGPAT, NECTIN1, AJUBA, SEPTIN8, CCZ1B, SLC13A3, AC087521.3, AC003991.1, PURPL, SNRNP48, EMC3, ZNF318, MAP3K3, LOC100128362, GTPBP2, AC022144.1, LYSET, RNF157, INO80B, NICOL1,
ZNF579, NFKBIL1, SVOP, TRPC4AP, UHRF2, HSD17B1-AS1, ENSG00000278144, CTNNA2, ENSG00000224467, MLXIP, PPHLN1, NOMO1, DEK, FAAH, DERL2, DRAP1, PTP4A2, AL445248.1, NPIPB2, JAML, MIR567, IL1B, FNBP1, ENSG00000261459, LINC02288,
ZFP41, CCDC149, SP9, RNU1-6P, ZNF684, MCM9, ZFP90, METRN, HSF4, TMED8, SMIM5, ISG20L2, ATP6V0A1, LRRC40, LOC124904769, RASGRF2, STX16, ENSG00000244300, GNRHR2, SDHA, KBTBD4, ZNF572, SMC6, BCAN-AS2, CES1,
STC2, GNPTAB, DNAJB12, RUBCN, SH3TC1, TNFRSF10D, LOC100507250, ODAD4, TLCD1, EPN1, SNHG11, CLGN, TIGD1, PRAG1, MSH5, RUSC1, RPS10, SSUH2, LRP6, RAB31, BUD23, AC025048.1, ENSG00000255182, PBX2, TRIM38,
TIA1, G6PD, ATP6V1B1-AS1, MFF, COPS5, RPUSD2, POLR1H, OSBP2, RNF10, ENSG00000178882, MCFD2, GUSBP11, DNAJC8, DUSP11, TRBV29OR9-2, UTP3, THOC5, BZW1, OCLN, ATRN, MAP2K1, PPA1, LOC107985532, PRR5-ARHGAP8, CCDC68,
GIT2, CYP7A1, AL731577.2, ILF3, ENSG00000279066, SNF8, TMEM260, CLSTN3, CHMP4B, CAMTA1, TNFRSF10B, NUP93, GJB1, SLC17A6, NELFA, SLC4A8, SNRPD3, ORC1, DLX1, APC, CEPT1, ELMOD3, PEX11G, ENSG00000269307, MYL11,
MCMDC2, NMRAL1, CEP131, EEA1, GSR, CREBRF, ECH1, AC005229.4, IMP4, RN7SL525P, TUBA3FP, LOC124902280, FBXL5, MIR760, SMURF1, MRPL52, BTBD19, SNRNP40, AGO1, CALR, XKR9, LCDR, TVP23C-CDRT4, USP44, TNFAIP2,
CRYGC, ENSG00000280916, PPARD, BCAR1, CDKN2C, CPEB4, NDRG3, BCL2L13, VRK1, ENSG00000186301, APAF1, USP34, LOC124907725, ZHX1-C8orf76, RAB2B, DAB1, NFKBIZ, CFAP52, HTR1A, ABCC2, KIF12, SMG1, AC009720.1, UBL5, ENSG00000259827,
AC093512.1, DCLK3, LMO4, UNG, HNRNPF, AC104123.1, ACTR3C, NOC4L, COX6B1, SYT12, MCCC1, STX1B, BOD1, ENSG00000260375, TRAF6, GHRLOS, NTPCR, RAB11FIP1, GREB1, CCDC63, LINC01820, ENSG00000268858, USP4, SDF4, BTK,
PAQR4, SMPD4, ENSG00000231856, MIR6853, DLK1, KHNYN, SET, RIF1, PHYHD1, MRPS15, FAM237A, GPRC5B, UNC13A, RNF11, FAH, SNHG17, TMEM72, ZC3HC1, MYH9-DT, MIR6081, DHDDS, NDUFB9, HSPE1, CKMT2-AS1, LSM11,
MIR375, TMEM237, ITGA2, ENSG00000224032, TSHR, CLK3, TMED10, TJP1, TMCC1-DT, SHH, LOC101929270, MORF4L1, CLU, NUB1, PTPN14, GBX2-AS1, DLD, PCNX1, SLC2A3, MPST, ENSG00000237854, DENND10, ZNRF3-AS1, ABI2, GLDC,
SEPTIN7P13, NIT2, ACSL5, C3, LARP4, SEMA4C, NFATC4, RNU4-2, ENSG00000257800, ENSG00000259349, ITPRID2, PBX3, HIKESHI, IPO5, RND1, ARFGAP3, MT-TQ, LINC02965, HIP1, ST6GALNAC6, TAF2, ILF3-DT, ENSG00000259060, C2orf76, TFB2M,
SLC35E2B, HES4, DBF4B, ZNF26, GPI, IMPA1, MRPL28, ENSG00000196605, DYRK4, SPRYD4, CPOX, SORD2P, ENSG00000279546, TDRP, PCNX4-DT, RXFP4, ENSG00000225727, RPAP3, CCDC25, UMPS, CHD3, ENSG00000273724, TTC21A, SPAG1, ENSG00000273596,
RAPH1, AL354861.3, APMAP, ENSG00000261094, LINC01270, PGK1, CLK2, APOA2, CDK2AP1, NUDT22, CACNB3, EGR3, MRPS21, CCDC117, BCAS3, PIGT, ZNF567, SMG7-AS1, LINC01128, IKBKG, ENSG00000261522, MIR194-2HG, NCAPH2, LOC100131496, AMFR,
PPM1D, ENSG00000240429, GRIK4, ZNF253, ENSG00000269303, CEACAM1, CHI3L2, NEDD8-MDP1, KPNA6, EIF3G, FKBP2, ENSG00000253695, SERPINA1, SON, DNASE1L1, SLC9A5, HCG27, SIL1, ORMDL2, BIN3, ANAPC13, MFAP3, PTPRN, KCTD18, SNHG3,
CLTA, ZNF653, LIMS1, HDHD2, ECE1, RBIS, SMC1B, SLC25A16, TRIM44, AP2A1, TTC7A, RPA2, CCDC122, TMEM18, ATP13A1, TP53RK, GRM1, TMBIM1, MRPL27, ANKRD13D, TPI1, SRSF11, PVT1, ZNF354B, DPCD,
AMER3, SYT8, NKAIN1, TMEM167B, ENSG00000172014, VPS50, ENSG00000238164, NKAIN4, WDR43, MIR3912, NUDT3, AC145285.3, NPPB, APOO, ARMC7, ENSG00000272617, FOXA2, ALKBH2, ANKZF1, PYCR2, EME1, VPS25, AC026401.1, TMTC2, ZC3H7A,
DPP9, NF1, AMZ2P1, DRAM2, ENSG00000272562, BBS9, ENSG00000257155, SNRNP70, ENSG00000260927, FAM169A, ENSG00000254054, MYEF2, STIP1, CDKAL1, SPMIP6, SMIM24, MKKS, TACC1, PPOX, GIHCG, HAUS8, CTU1, ZNF865, TAPBP, RBM3,
ATOX1, SLC43A2, FTL, VPS37D, ENSG00000197912, AC068675.1, APOL2, NYAP1, PMM1, ZNF76, TACC3, AC015813.1, AC016405.2, OVCA2, MYO18A, AEN, PRELID2, HS3ST2, UBE2Q1, GLMN, NUDT1, ABCA4, TPRKB, SYNGR2, DBI,
HCCAT5, PPIA, AL645939.4, PHETA1, TBC1D14, FIRRE, DZIP3, RAI14, ID3, BCO2, ATP6V0D1, FAM168A, BCDIN3D, MUC12-AS1, ANKRD36, YY1AP1, NOMO3, SPON2, ACAA1, AC008738.1, RAD23B, AHSA2P, TK1, UNC50, DIO1,
AP000347.2, PPM1M, RER1, VAT1, ACTN4, EZR, ABHD12, ACVR1C, ERVK3-1, LINC02028, GDE1, RPL23AP21, DENND4B, ENSG00000225442, SPACA5, PPP1R35, ENSG00000267228, GON7, STK38L, BSN, AC116025.2, DLX6, ZNF396, LOC101929566, VSNL1,
RRP7A, LUC7L, CYC1, HCG9, KAT5, SCGN, HDHD3, TBP, CENPA, RGS20, TMEM33, SFXN5, ENSG00000259424, ATP5MJ, RPL4P6, PPP1CC, CRIM1, MTCL2, LINC01635, NGRN, ENSG00000280178, GRSF1, SLC39A3, VPS35, C2orf69,
EVI5, KAT14, ACSL3, S100A11, ENSG00000233203, FAM186A, LINC01336, PDE11A, SCAF8, EBNA1BP2, SLC25A28, MZT1, HSPE1-MOB4, AL161669.1, ENSG00000261439, SLC2A4, CNPY4, CATSPERD, TPRN, TLL2, SH3KBP1, MRPL40, TTC16, PSMG3, RTF1,
BCL9L, ENSG00000272556, SLC50A1, ZNF529, TMPRSS9, USP8, MED15, OSBPL9, PCSK6, EEF1A1P23, AC104187.1, ENSG00000251151, AC015660.2, TMEM219, SETD5, UBASH3B, CASTOR3P, KHK, NEIL1, CAPZB, ETV5, PEX10, LMLN, MYDGF, RAET1K,
GFI1, JPT2, MRFAP1, PGM2L1, ENSG00000272662, PLK3, TBC1D5, KCNQ2, ARRB1, ZNF189, TVP23B, HLTF, CAT, PMPCB, ENSG00000267110, TTLL4, PLCG1, H2AX, ARMCX5, ZNF581, SECISBP2, COX7C, LINC00652, ZNF37A, L3MBTL1,
ENSG00000231294, SPTBN4, ETFA, UBE2Z, PHGDH, PIP5KL1, EIF5A2, WWC1, GLOD5, CCDC83, FBXO34, ENSG00000260213, PDE4C, LDHD, DHRS11, ENSG00000242797, TMEM141, TRIM17, STRADA, H6PD, TMEM134, ENSG00000236255, ST6GAL1, CCZ1, HEXD,
HAT1, NDUFB7, SNORA73A, NANOS1, ZDHHC4, RPP21, DSG2, ENSG00000224277, GLUD1, PIGK, DISC1, EHMT2, PDP2, POLE, DIDO1, RBSN, TSLIG2, LMNTD2, P2RX7, EBLN3P, RNU2-2, NPR1, AP3S1, ENSG00000265257, POLD1,
RPL13P5, UGGT1, ZFP69B, TMEM263, ENSG00000236816, AATF, RBM14-RBM4, VASP, PTRH2, CNOT6, HRH3, HGD, R3HCC1, RAB37, KRTDAP, PRSS48, TSPAN1, ID1, H1-9P, TEX14BP, RNF115, TTK, RAB8B, CHCHD5, ENSG00000268889,
HNF4A, CD27-AS1, ITGA9, AL589990.1, BCKDK, QRICH1, AL138762.1, GLMP, ZC3H15, MCUB, EIF5, BCL7B, SCAMP1, ENSG00000229273, ARL15, PABPC4, HIC2, SCRIB, XYLB, PDCD6IPP2, PDK4, TAB3, SDAD1, DNAJC9-AS1, GTPBP6,
NDUFV2-AS1, ENSG00000264538, PNPLA3, TSPAN19, AC016738.1, IQGAP1, GOLGA7B, SMARCD2, UBE2V1P4, ENSG00000273217, HOXC9, ERRFI1, EP400P1, PIERCE1, CLPB, RTBDN, ELL3, HMGA1, ENSG00000279742, NCR3LG1, ITGA10, LINC00339, GRK3-AS1, PRUNE2, LMAN1L,
ZNF696, ZNF224, SCARNA17, VHL, GTF2IRD1, CLDND2, IRS1, ENSG00000253582, ENSG00000232065, ENSG00000255872, MRRF, INTS6, AL139288.1, TENT5A, RESF1, UTP14A, HERC1, RNU7-27P, AC090229.1, MYO1B, ENSG00000258665, ETHE1, SLC8B1, LOC124904634, AKAP1,
MCEE, OIP5-AS1, GSTCD, H2AZ2-DT, UFD1-AS1, ODF2, ARHGEF12, ZNF419, STEEP1, ENSG00000279407, TSPEAR-AS1, TMC8, BBC3, TTC23L-AS1, SAPCD2, KMT2D, ZNF461, H2AZ2, U8, BACH2, AGXT, LINC01140, MAZ, JOSD1, ENSG00000230952,
BRME1, VWA7, PPIL3, TMEM143, HSPD1, SEMA3B, PMF1-BGLAP, ZNF740, TUBG2, AFP, RNA5SP146, CADPS2, TNFRSF14, ENSG00000119812, ANKAR, ZNF529-AS1, STK16, SP7, AKAIN1, SH2D3C, NSMAF, ENSG00000262583, USP15, YOD1, MT-ND2,
THYN1, TAF10, NUP214, HIGD2B, SPAG8, TMEM63A, CPN2, AURKAIP1, ADIPOR2, LCLAT1, TAF1, PCMT1, ABHD6, BDH1, CYSRT1, DNAJA3, TIMMDC1, CCNK, EIF3K, ZNF841, CALM1, SNX5, GPR19, NOL10, MDK,
SRP9, RN7SKP193, SAMD4B, ARPIN, MKLN1, CHD6, AFTPH, ZBTB41, AGAP3, CASP8, ZNF69, ARL16, CORO6, NACA, RNVU1-22, FAM86B2, TXLNA, DNAJC25, C12orf76, ATP9B, ATXN2L, AL109614.1, MTCO3P12, PIBF1, GGPS1,
SCAMP4, EXOG, RNFT1-DT, HSP90AA1, RAB11FIP3, ST3GAL5, MTHFD1L, AC004233.1, SANBR, TAOK1, PSMB3, RANBP6, ENSG00000254854, NABP2, VPS13D, ANKS3, TMEM9B, ZNF280D, MAPDA, INPP4A, RBM5, SF1, MRPL53, ENSG00000267278, BDNF-AS,
CFLAR, TMEM222, RPL8, ENSG00000275645, TUT1, ZFAND2A-DT, ICA1L, MRPL20, MYO15A, DDX46, RNU2-17P, ACSM2B, MED25, AC093152.1, ENSG00000227540, KBTBD6-DT, ENSG00000198948, ENSG00000276805, RPS27, PSMF1, SHARPIN, CIDECP1, ACTR8, ENSG00000280277, CRY2,
HINT3, UBXN2A, AL513320.1, ALG10, MTX3, LMCD1, ANO6, DCAF16, MZF1, FOXQ1, ZSWIM3, RNF38, KIF21A, FGL1, TRAPPC6B, AJ009632.2, EPS15, MIR4453HG, FBXW11, CCDC74B, ENSG00000279140, CIDEC, ENSG00000258101, DDX25, NISCH,
UFSP2, ZNF467, TNKS, ENSG00000255139, SLC25A3, MZT2A, TNIP2, DVL2, ARHGAP12, KRABD5, LINC00229, MEX3A, EPHX2, ZSCAN31, ATP8B1, TNFRSF10C, SNORD55, AC009269.5, HIGD2A, PUS7L, PLAG1, TTI1, CRELD2, SPAG4, CCDC174,
H2AC17, UBALD1, ZFYVE21, CBLN3, UBFD1, ATG2A, ENSG00000272172, KATNB1, PKD1P6, CLN5, CARMIL2, TUBG1, SESTD1, SRSF4, RNU6-237P, MIEN1, CCDC32, OXSM, RAB3IL1, TGILR, DPF2, FBXO38, LINC00242, KIF23-AS1, NMNAT1,
CEP20, HDAC2, LIN7C, ZNF786, GOLT1A, PLPPR2, GPSM2, ADAM11, ODR4, SNORD26, ZNF296, USP42, AP3D1, MED24, ENSG00000227573, TMEM191B, RNF170, PAM16, ZNF286A, AAAS, ENSG00000263293, PLEC, MAFB, ACTR1A, ATP6V0CP3,
SLC25A36, SRPRA, GNB2, IDH1-AS1, OXA1L-DT, DDX17, ZCRB1, RFX1, CSPP1, PGP, LINC02168, MAPRE1, MARCHF4, HEXA-AS1, DCUN1D5, SMU1, AC011466.1, EPRS1, CAAP1, PRCP, ESD, INPP5K, GCAT, SUV39H2, MIR7-3,
H2BC15, FKBP5, MYBBP1A, USHBP1, RNU5E-6P, ECD, NANS, TP53I11, SYNCRIP, COX10-DT, DIXDC1, CRAMP1, SNORD48, CNTNAP1, TMEM208, SESN1, ANAPC11, MNMIP1, TMSB10, FBXO31, KMT2C, MAP3K6, PON3, CZIB-DT, CEBPB-AS1,
GTPBP1, ITGB5, EPC1, EVA1B, ZSCAN23, SNTB2, FAM135A, NUCLEOLIN, NQO1-AS1, CSTF3, MARVELD2, SBF2-AS1, ASS1, TMEM120A, LOC124904613, NUP43, TTR, U2AF1L4, ENSG00000280893, UNC119, LINC02709, CTXN2, TMEM82, GALNT12, SLC7A5,
CFB, APOH, ENSG00000272994, LDAH, ZNHIT1, PHKB, VCPKMT, AC016722.3, GARNL3, TXNRD2, UGT2B4, GRIA2, PEAK3, PRRT2, POLN, LINC02569, SMIM2-AS1, TMEM259, RNU6-1340P, ENSG00000261886, SARNP, IPO9, ENSG00000272921, ENSG00000245468, RASA1,
PINX1, GPR37L1, PIAS4, WASHC2C, TRIM15, AC010336.1, RAD51, HOXD1, TPM3P9, LRRC37A5P, ENSG00000274760, TMEM97, PNPLA8, SERTAD2, DENND4C, ENSG00000167774, SHC2, ENSG00000260274, ENSG00000258384, EFL1, ZNF7, IARS1, PRR14, YIPF5, ENSG00000169093,
MAPK8IP3, ZFAND1, NUDT16-DT, DYNC1H1, ZNF562, AQR, ZC3H14, EML3, ZNF182, PSD, ZMAT1, ALCAM, EPS15L1, TOR2A, ADAT2, TBX15, TGOLN2, MIDEAS, DNAH2, PTK2, IKZF5, ADGRL1, RAB18, HSD17B6, LZTR1,
KRI1, KXD1, HYCC1, CDV3, PSMD9, CABP1-DT, ABHD11, ARHGAP17, PTPRS, RGL3, INTS12, AL355001.2, NQO2, TFIP11-DT, NBEAL2, ABCA15P, SDK1, HSPA1L, ARMC9, ATP5F1C, ENSG00000238290, C17orf113, RNU1-1, CAD, MRGBP,
OPN5, PTDSS2, UBE2D3, KRT7, PRKAR2A, ENSG00000271335, EMG1, CLIC1, RMP24, RIBC2, VPS33B-DT, MIR4999, ENSG00000236153, HUS1, RPS5, ENSG00000223398, METAP1D, IDH3G, ENSG00000231881, NRN1L, SESN2, HROB, FRG1CP, RABAC1, NUP107,
SPTB, RNF139-DT, WDFY1, RNU5A-1, KCTD2, STK4-DT, ENSG00000246982, RPL27A, RALBP1, AC079305.3, SNX4, IL17D, RNF146, DDX47, MRPS27, ERCC5, LRRC49, RPE, ZNF286B, PSCA, EZR-AS1, ENSG00000267986, OPA1, LINC00957, AC134312.6,
ANGPTL8, CTDNEP1, ENSG00000267036, KRABD3, MALAT1, KCNT1, ZNF221, WIPI2, BRI3BP, PXMP2, LOC124904154, Z82214.1, ENSG00000220804, UCHL5, ENSG00000280400, SNRPA, MIR618, CHST8, H4C16, SIRT7, GPRC5D-AS1, ZHX1, H2BC8, CCDC22, PPCDC,
FOSL1, CENPH, TOP2B, AL590787.1, ENSG00000262660, KIF5C, OXA1L, ENSG00000257767, ENSG00000224311, IGF2BP2, SNRNP27, UEVLD, SLCO4A1, MB, SH3D19, AL160291.1, SPTY2D1, DLGAP1-AS6, MLLT3, ENSG00000262772, ENSG00000141979, ANKRD55-AS1, AC115618.1, AC008572.1, ARID4B,
ENSG00000255513, KCTD10, ENSG00000279663, WDR36, SEZ6L, CRYBB2P1, ACOX1, DYNLL1, CSNK2A1, AC074050.2, CSNK1G3, TIMP2, STK4, KHSRP, CYGB, AC145285.6, MFGE8, PACSIN2, ENSG00000275674, EIF4A2, CTDSPL, ENSG00000256030, NAGLU, LRIF1, TBK1,
AL049796.1, EVA1A, MAPK1, PRKAB1, BNIP1, CBX7, DPH1, ZFP62, PHLDB2, LAMTOR5, DCTN5, TRAP1, PRR3, NR2F2, DYRK3, GORASP2, UBE2E3, TRIAP1, LIN54, FHAD1, PARP10, HADHB, PIGV, C1QTNF2, ACSS2,
FKBP9, PCGF2, RNH1, MBD6, ENSG00000245750, MAP2K6, LRIG3-DT, CDK18, EFEMP2, ENSG00000227110, ENSG00000242759, KAZALD1, GEMIN7, ZNF23, ASH2L, IQGAP2, ZBED6, ZNF207, DMKN, ENSG00000259474, IGFBP1, AC068418.1, PGAP4, HSPA2-AS1, FAM216A,
ENSG00000283580, ISCA2, CDCA7L, NCDN, BIRC6, ENSG00000238287, CYP8B1, PIK3R4, RUSF1-DT, AP001107.5, NSMCE4A, RTF2, GEN1, CDON, ZNF781, ST7-OT4, VPS26B, GFM2, BPHL, ZNF251, TM7SF3, TMA16, USF1, MINK1, SNAPIN,
TBL3, DCHS2, ENY2, AL392172.1, PIM3, KRTCAP2, NR2F2-AS1, ALG12, GPER1, FAM43B, PTCH1, BSX, DPF1, MAP4K2, ZBED5, PSMC3, KCNC1, TPK1, HLF, SYT5, TSHZ1, SSTR5-AS1, RPL7, RNU6-2, ACVR2A,
ENSG00000279446, CD22, ITPR1-DT, C2, ENSG00000279879, ZNF480, AFDN, ZNF839, STN1, ENSG00000228043, BRD10, ATXN1L, CXCL17, TGFBR2, GDAP2, GALNT13, LRIG3, PPP6R3, ZNF587B, SYN1, TRABD-AS1, VDAC3, E2F5, MTX2, DCAF11,
RPS9, HNF1A, USP19, LOX, APOE, CDC37L1, ACTG1P25, NPAT, GCN1, DENND1B, SHFL, ZKSCAN8, MT2A, ENSG00000260729, UACA, TRGV7, TMEM266, MBD3, CACTIN, SHOC2, THEM4, S100P, SP6, ENSG00000248926, SNORD25,
SMAD3-AS1, PRKDC, UAP1, PIGQ, ENSG00000248275, NGDN, ZNF140, COG1, AC084125.1, EBAG9, ZNF843, HSCB, BCL6, XPNPEP1, LINC02166, MREG, PROSER2-AS1, CBX4, MRPL4, EYA3, APH1A, DDB1, SCAND1, C16orf86, ENSG00000228175,
RCC1, C19orf73, CTNNA1, ZNF433, USP53, SCTR-AS1, LINC01322, HELB, AC005828.4, ENSG00000236307, SRP14-DT, ITFG2-AS1, EIF4G1, BUD31, FRAT2, MICU2, ANKRD65, ENSG00000228293, COPS4, WASHC2A, AC133550.3, RPAP2, PDXK, ADCY9, ACLY,
BACC1, PPCS, ZDHHC7, ARHGDIA, BLTP3B, LINC01291, C8orf82, HSPA1A, THAP6, TENT2, ENSG00000280151, MGAT4A, PXYLP1, CDT1, MAPK1IP1L, SPIN2B, ARHGEF2, PDIA3, GOLIM4, ZNF813, EEF1A1P45, EYS, WSB2, DNAAF8, DHX15,
ENSG00000272410, ESRP2, PCSK1, SGO1, RNF220, RN7SL832P, ENSG00000226330, SCGB1C2, COX7B, CALCOCO1, ZNF837, FN3KRP, VTA1, SLC12A5, ECI1, ETV6, TRIM67, KTI12, PPP4R2, ANKS6, LAMTOR5-AS1, AC002310.4, SNRPD1, AGK, PPP2R5C,
AC103952.1, NDEL1, LMAN2L, COX7A2, ZMYM4, RRM2B, SH2D2A, NEURL2, ABRAXAS2, IGDCC4, TOR1B, MTO1, APTR, LINC02579, GK5, NUP58, RAB3GAP2, AL139384.2, AL139246.5, ZNF84, LSAMP, SNRPF-DT, ENSG00000261485, CCND3, RNF166,
PLA2G6, RCC1L, ATP10A, SYCE3, LMNB1-DT, CLUH, ZNF563, PECR, ENSG00000255992, PHLDB1, CBX3, PDLIM7, ADAT3, EXOSC1, GAB2, NUP85, DUSP7, RHBDF2, PALD1, AL161938.1, TSKU-AS1, CHTF8, PANK3, MAF1, PPM1J,
POLR1F, ENSG00000272081, GLIPR1L1, AL109945.1, LOC102723305, ENSG00000233483, SNRPE, MTERF3, RPS15, PSMD1, TUBGCP6, ABL1, DDX59-AS1, PRKAG1, KDM1A, GATA4, ZC3H12A, TAF1B, YWHAG, ZDHHC6, PNPO, PPIB, MIPEP, BICRA-AS2, HSF2BP,
TFPT, TOR4A, SDCBP2, S100A14, ARTN, RSAD1, KBTBD7, S100A6, MINCR, PCBP2, ARPC3, TEAD2, SCAI, ACSF3, OGDHL, ENSG00000249673, ZNF668, ANAPC5, ENSG00000279362, CCDC90B, RAB42, STOML2, ENSG00000254860, LINC01506, B3GAT3,
APOBEC3C, PTGES3L, ENSG00000267658, MCF2L, RWDD3-DT, DDX59, DCTPP1, SLC3A2, SNORA13, PELP1, MRE11, MTNAP1, ENSG00000231154, RALGAPA1, PIP5K1B, CNOT7, H3-3B, AC005921.2, ILKAP, ACOT13, EME2, GMPR2, ENSG00000259699, DLX2-DT, ZNF501,
COL18A1-AS2, KDM4A, ZNF185, UBXN11, RPN2, RWDD3, RGS5, CHMP2B, HMGB1, ENSG00000259579, NDUFB8, C15orf40, COL16A1, MIR17HG, ENSG00000236643, PURA, SLC2A1, CREBZF, RN7SL3, MRPS33, ETV4, NAT8, EFNA1, MAP3K2, MIS18A,
AC004908.2, NCOA3, GAPVD1, KRTAP5-5, GRIN1, ZSCAN16-AS1, KIF16B, AHSA1, ENSG00000231187, ZNF554, FOSL2-AS1, HNRNPUL2-BSCL2, N4BP2L2, HNRNPAB, ENSG00000263063, PLLP, FIS1, SMAGP, GATC, RTN4, BRD3OS, CORO7-PAM16, TRIM52, ABR, IMPA2,
AKAP3, USPL1, CERS4, AL356310.1, AL645941.3, NRSN2-AS1, CARD19, SNORD38D, SLC26A2, RPL37A, SNAP47, ANKHD1, IQCE, ENSG00000230530, OTOP2, THAP12, EAPP, NFXL1, CASZ1, AP003031.1, RNF103, PEDS1-UBE2V1, DLST, NPC2, TRMT1,
FBXO46, LTBR, HMBOX1, SLC11A2, PPP1R16A, SNORA60, DOK4, NCBP2AS2, PITX1-AS1, METTL21A, AIP, DDX27, ACTR3, RPH3AL, DIMT1, PNKD, UHRF1, BAIAP2-DT, IL1R1, DHH-AS1, RNF185, TJP2, TBL2, RTEL1, LYPLA1,
LIFR, ITPR3, ENSG00000279859, RAB5C, FOXRED1, LOC124900322, CMTR1, ATG9A, ENSG00000227790, AC020978.5, CORO1A, DOCK4, BLOC1S5-TXNDC5, DNAAF1, CAPG, ZNF589, ADISSP, FRYL, LINC01431, ENSG00000259054, NPLOC4, GPN3, MYBL2, C14orf119, TOP3B,
RBM12B, CLPTM1, EIPR1, RN7SL688P, AC254633.1, IPO9-AS1, ARPIN-AP3S2, RBM14, CLTCL1, AP001160.2, LRIG2-DT, MTFMT, CPD, ENSG00000251161, SRP19, H1-0, RNF216, LYZ, RN7SL346P, PISD, BCAT2, NFATC3, CARNMT1, CFAP298-TCP10L, DEAF1,
RPL7A, CTNNBL1, ENSG00000237945, SLC12A5-AS1, H4C4, FBXW7, IFT38, PCDHGA10, RABGEF1, SKA1, EPS8, ATP6V1G2-DDX39B, C22orf39, EIF3J, EIF2S3, PRKD2, PEX19, ENSG00000152926, SAYSD1, PGF, RNU7-195P, DIP2A, COX15, ACADS, RAE1,
TSPAN10, TMEM37, ZNF791, PLXNB2, NEDD8, ENKUR, ENSG00000255835, GMPS, ENSG00000259687, GSKIP, TRMT2A, CHN1, MLEC, SEC16A, KIFC3, SIRT4, PHLDA3, TAF9, PCGF5, CREB3, TMEM183A, ARHGEF37, ACBD4, EXO1, TASOR2,
MINDY1, RNU5E-1, ASPH, TRNAU1AP, GALNS, NUCB1, CHST14, MRPS23, ASCC3, CDC42, ENSG00000255145, PET100, MMS22L, PTMA, SENP3, AL109976.1, SLX4IP, CIP2A, MRPL50, RNU6-883P, ZNF331, PAFAH1B2, ERMARD, NR2F6, ADGRA3,
OXCT1, TBC1D19, PPM1B, AC004771.3, H2AC15, NOL9, AARS2, CTR9, ARHGEF16, BAMBI, EPC1-AS1, RAB24, TAPBPL, ENSG00000277602, WDR82, ADD1, IFT88, TOB1, TBX3, DYRK1A, BRMS1L, CINP, PCYOX1L, USP27X-DT, ENSG00000225511,
PGC, ZCCHC4, AL136301.1, FBXL3, TBX2, ENSG00000214826, RP9, KCTD13, AC010205.1, ENSG00000266501, ARFGAP2, NGLY1, CA11, CCDC24, RIOK3, RPL13, ZNF143-AS1, ZNF488, NUSAP1, GPR176-DT, SIAH2, SPECC1L-ADORA2A, AL390066.1, MYO1C, AL359710.1,
LOC102723834, ASNSD1, PTPN23, IGLV3-32, WTAP, KATNA1, SLC12A4, SART3, DECR2, ZFYVE27, RAB4A, POLR2J4, RNASE4, GLT8D1, SRC, CD247, ZMIZ2, UBE2H, VAC14, NCBP2, SMC3, PDXDC1, MEGF8, DHRS13, B3GALT6,
SLC60A2-DT, AC245052.1, TYSND1, H2AC13, ERCC8, BUB1, PRIM2, HAAO, RUMY1, RGMB, NEU1, RUNDC3A, GPR35, PRR4, ERV3-1, ADRA1D, KIFC1, THUMPD1, KPNA3, HOATZ, PPIL2, MICU3, MIR320A, PRMT3, IFNAR1,
METTL27, RAB40B, VMP1, RPS17, TLN1, LINC01285, AC093620.1, RBM22, TKT, FCSK, STARD6, ORC3, AC006960.3, DPAGT1, HP1BP3, SRM, VCF1, ENSG00000224093, CCL16, CD163L1, LRCH3, SP3, NBPF25P, PRMT5-DT, PHYH,
MIR5708, DDX11-AS1, PABIR1, AHCTF1, AC027801.1, AC134043.2, ZC3H8, PPP1R13B-DT, PRKCE, MATCAP2, UNC13D, GCFC2, AC092944.1, CHD2, MTG2, FBXL15, BAZ1B, ENSG00000120709, GTSE1-DT, RAB8A, EOLA1-DT, GNAQ, RNU7-1, DNAJB11, SPPL3,
SCAPER, ENSG00000217801, EIF4A1, FER1L4, HEMK2, DNAH11, PABPC1L, CRK, ADAT1, THOC3, ZBTB26, CCDC125, SLC29A1, THSD4, KAT6A, AC004895.1, PWWP3A, ZZEF1, RUFY4, ENSG00000230695, GSAP, XPO5, ENSG00000188223, FDFT1, SLC38A6,
ENSG00000269038, SPECC1L, ENSG00000254333, POLR3C, ARVCF, PSMC3IP, SERPINF2, UGT2B10, GUSBP2, FBXO45, RMND5B, LIMD1, POP5, FMO5, DCBLD2, ENSG00000246898, ALOXE3, MEIS1, NAT1, LIG4, CNIH1, AC133552.5, ZNF524, LSM4, MAN2B1,
MIR4515, NXF1, FOXN3, TMEM42, YIPF6, CBR1, TRAPPC4, FBLL1, TRAPPC2L, CA5BP1, JTB, AL132711.1, RBFOX2, RPL31, GPC6, ENSG00000272931, DTD1, NOS3, USH1G, ENSG00000276678, ENSG00000261575, RACGAP1, ENSG00000282836, CES3, B3GALT9,
SLC8A2, TM7SF2, ENSG00000280161, POLR3H, SCG3, NODAL, SMG7, NAF1, LAMTOR2, ZNF234, SDHC, OLFM1, P3H3, RPL30, AC116036.2, ZNF555, CBL, LPIN1, C6orf120, TCIM, PPP3CB, MIR4522, VPS33B, UBE2I, RHOB

Factor: SLC30A9 (solute carrier family 30 member 9)
